Organism: Homo sapiens
Source: Harmonizome dataset DepMap CRISPR Gene Dependency
Set type: cell line
Association: gene-cell line associations by sensitivity of cell line to gene knockdown
Measurement: relative cell proliferation

Genes (394):
GTPBP1, DNAAF9, KIF12, EEIG1, PLPP7, NMBR, STPG3, ABRA, TCEA3, ZNF655, WSCD2, RCCD1, RALY, RTN1, PRODH2, MIGA2, KLK2, DISP3, P2RX3, ORM1, GTPBP2, NCR1, XAGE5, GPC3, SLC5A4,
SPARC, FCN2, KRT6B, TAS1R1, FEV, SIRPB1, PRDM11, ATP2A3, C20orf141, SPACA7, SPEF1, AMOTL1, ASTL, DCHS2, EN1, ITGAX, LCE3C, CCDC78, LTBP2, FADS6, BAAT, ADAMTSL2, CLEC2A, SEMA3G, NEUROG3,
MARCHF3, NLRP7, CD36, LBP, RASL11A, ADRA2B, TF, BHLHE22, ITGA7, FGF10, IFT80, DPP10, OR10J5, CYP4F11, ZNF366, CNNM2, GFRA4, HUNK, LOXL4, HAS3, PF4, DPPA2, CTNNA3, RPS6KB2, SPANXN3,
BPIFB1, DYNC1LI2, TM9SF2, SLC4A1, FBLN7, HSF4, GAB1, PKN3, MBD3L1, SELENOM, PLAC8, KCNIP3, GTF2A1L, AVP, TMEM233, CST6, LRRC8B, GPATCH2L, RAB33B, TPM2, MYO1A, RDH8, CHST1, UNC13D, UCP3,
OR2T12, GLI2, MITD1, PLBD1, MTHFR, TTLL6, EMILIN1, SLC25A31, C1QL2, SIRPG, CKAP2L, KCNQ4, AFF3, ANP32D, CD151, EXD2, XTBD1, OLFM4, RFX8, RTL9, ZDHHC19, IRS4, B3GALT4, ADCY5, SNX15,
PSMB8, ECEL1, TMEM171, NAALADL1, SFRP5, ZFP3, PROKR2, CLEC2D, LRRC56, FPR2, F2, WDR4, NHLRC1, RIPK4, RHPN2, DEFB131A, DAO, ALG6, CBY2, KCNC4, FGD5, ITPRIPL1, TMEM92, CCR2, GRHL2,
ZNF506, XPA, NLRP4, LRRIQ4, UGT2B11, HPS1, FAM178B, NICOL1, SLC71A1, CMSS1, SNX11, GNAT1, ZNF524, IRF6, FTL, MAPK10, GSTO1, ZCCHC2, CPNE3, WDFY4, TRAF1, SEMA4C, LIX1L, STEEP1, ZNF683,
GUCA2A, VPS4B, EPB41L5, ROR2, CHST2, HEPACAM, GPR158, ARSB, GNLY, CYSRT1, CLEC14A, TECR, CAPN5, EIF5AL1, JDP2, OR10H1, MUC4, RANBP10, SRPX2, TMEM141, RAMP2, SHISA2, KCNV1, DYDC1, PITPNM1,
OR10AD1, PLEKHA6, ELOVL3, TUBB4A, NALF2, LYG1, REV1, UBOX5, PCDH20, ZSCAN5A, LRRC74A, TEKT4, KLK11, SFRP4, FRG2C, ITGB1, DUOX2, CRYBB3, KRTAP9-9, PCDHGC4, COPRS, ACOXL, GTPBP8, NOVA2, TM2D2,
NTRK3, GLS2, ZNF839, TRPV2, CROCC, FAM222A, GGA1, KCNJ4, TMPRSS15, CAPS, GFRA1, CSF1R, PPP1R1A, CYP4F2, GGT7, FOXL1, ESRRA, KSR2, PYY, OLFML2A, MPZ, B4GALNT2, HEPACAM2, NRBF2, G6PC1,
KIF22, TEX261, SLC1A6, MPRIP, DYM, TRPV4, SLC4A5, SLC7A9, MRPL52, NRSN1, PCDHGC3, DOP1A, CCM2L, REEP1, ATF3, ABHD14B, ZNF827, MTMR6, BIN1, TMEM179, CFAP52, MKRN1, CCDC138, LMAN2L, VPS36,
TAS2R7, IL1RN, TNNC1, KIF19, ERBB2, CBLN1, SPA17, TGFB3, GRB7, MTFR1, FADS3, KRT35, BRD7, SLC5A9, SREBF1, PROC, ARF3, KLF3, VAV3, ALG10B, TRIP13, ALG8, PDE11A, PHKA2, TBC1D13,
TPCN2, GAB4, CFAP144, SOWAHC, SIX3, CUEDC2, KLHL3, TTLL4, PMM2, IFITM2, ITLN2, CRABP1, STX1B, MTMR4, SPMAP2L, PLCH2, GSX2, CCDC191, PYGM, CAMSAP1, CYB5B, PPP5C, ZDHHC5, PIANP, OR4B1,
SMUG1, HADHA, PXN, KCNJ14, TDRKH, NTAN1, RHO, SUN3, TGFA, TEX38, KRT25, HIVEP1, ADAMTS5, PLEKHA8, RARRES2, PDCL3, DMP1, CTC1, GSN, LHX6, PDYN, AJM1, MZT2B, UAP1L1, CADM3,
PTOV1, MTHFD2L, H1-3, SELENBP1, RNASEH1, TMEM87A, RASAL1, ZBTB12, CDC25B, SLC6A20, HDIP1, PTGIR, ACP7, KREMEN1, PCDHGB1, OR4C46, NUAK2, SPRED3, NIM1K, PRR14, ALDH6A1, SLC25A41, TREML2, KCNK12, TRAF2,
UBFD1, KRTAP17-1, SEZ6L2, FAHD2B, STRBP, GIMAP1, IGFALS, TAPBPL, HES2, SP9, NTNG1, ERBB3, FAM161B, NLRP6, CEPT1, SLC41A1, DNAJC30, MYL11, CMIP

Set: SNU1076
cell line derived from upper_aerodigestive_tract (Cancer Cell Line Encyclopedia)
Link: https://depmap.org/portal/cell_line/ACH-000549
